Set: TG(22:4(7Z,10Z,13Z,16Z)/18:3(9Z,12Z,15Z)/o-18:0)
Species: Homo sapiens
Database: Harmonizome dataset HMDB Metabolites of Enzymes
Link: http://www.hmdb.ca/metabolites/HMDB54855
Set type: metabolite
Association: protein-metabolite associations by manual literature curation
Measurement: association by literature curation

Genes (34):
CPT1B APOA1 LPL LIPG APOA4 PNPLA3 APOB LIPC P4HB APOE APOC3 CEL PLB1 MOGAT2 DGAT2 CD36 PNPLA4 SLC27A1 CPT1A CETP PNLIP APOA5 DGAT1 LIPF MTTP
MOGAT3 MOGAT1 CPT2 MGLL LIPE PNLIPRP1 LIPA CES1 PNLIPRP2
